# GW664114X

Organism: Homo sapiens
Source: Probes & Drugs

Targets (15):
- HCK (HCK proto-oncogene, Src family tyrosine kinase): inhibitor; biochemical pActivity 7.16
- MAP2K1 (mitogen-activated protein kinase kinase 1): inhibitor; biochemical pActivity 6.22
- ABL1 (ABL proto-oncogene 1, non-receptor tyrosine kinase): inhibitor; biochemical pActivity 5.95
- YES1 (YES proto-oncogene 1, Src family tyrosine kinase): inhibitor; biochemical pActivity 6.44
- EGFR (epidermal growth factor receptor): inhibitor; biochemical pActivity 5.68
- CSK (C-terminal Src kinase): inhibitor; biochemical pActivity 6.35
- MAP2K5 (mitogen-activated protein kinase kinase 5): inhibitor; biochemical pActivity 6.64
- FYN (FYN proto-oncogene, Src family tyrosine kinase): inhibitor; biochemical pActivity 6.08
- SRC (SRC proto-oncogene, non-receptor tyrosine kinase): inhibitor; biochemical pActivity 6.53
- MAP4K5 (mitogen-activated protein kinase kinase kinase kinase 5): inhibitor; biochemical pActivity 6.7
- ERBB3 (erb-b2 receptor tyrosine kinase 3): inhibitor; biochemical pActivity 6.61
- MAP2K2 (mitogen-activated protein kinase kinase 2): inhibitor; biochemical pActivity 6.3
- MAP3K4 (mitogen-activated protein kinase kinase kinase 4): inhibitor; biochemical pActivity 6.04
- LYN (LYN proto-oncogene, Src family tyrosine kinase): inhibitor; biochemical pActivity 6.25
- LCK (LCK proto-oncogene, Src family tyrosine kinase): inhibitor; biochemical pActivity 6.18
